# Meningomyelocele

Organism: Homo sapiens
Source: Comparative Toxicogenomics Database

Marker or mechanism genes (4):
- ALDH1A2 (aldehyde dehydrogenase 1 family member A2): PMID 16237707
- MTHFR (methylenetetrahydrofolate reductase): PMID 16602021
- SOD1 (superoxide dismutase 1): PMID 22972774
- SOD2 (superoxide dismutase 2): PMID 22972774

Identifier: MESH:D008591
